Organism: Rattus norvegicus
Source: miRDB v6.0
Method: targets predicted by MirTarget, scored from 50 to 100; a score above 80 is most likely real

Predicted targets, score 80 to 90 (33):
Nolc1 Ugdh Cdk11b Ankrd10 Psmd2 Ran Arl8b Wdr26 Prkab1 Zbtb43 Tardbp Zfp521 Mbnl2 Sptlc2 Slc25a53 Bag3 Reep5 H2az1 Lrrc28 Pafah1b1 Mapk8 Hibadh Sqor Fat1 Ndufb6
Actbl2 Zzz3 Slc33a2 Cdca7l Macir Cav1 Cd99l2 Spink8

Predicted targets, score 90 to 100 (21):
Acly, Bnip2, Dipk2a, Dppa1, Ermn, Ermp1, Hnf1b, Khdrbs1, Matr3, Mcm4, Neurl4, Pcdh18, Pigh, Rbm6, Scamp1, Scg2, Sdc4, Smtnl2, Socs5, Thumpd1, Tmed9

microRNA: rno-miR-802-5p
